Phenotype: Livedo reticularis
Species: Homo sapiens
Database: Human Phenotype Ontology gene annotations
Description: Livedo reticularis is characterized by the presence of a bluish purple, mottled or netlike pattern in unbroken circles on the skin. Exposure to cold environments usually intensifies the vascular pattern. Presumably, the condition results from slow or stagnant blood flow, vessel-wall pathology, and decreased oxygen tension.
Identifier: HP:0033505
Parent terms: is a Livedo

Genes with this phenotype in their diseases (20):
- ACTA2 (actin alpha 2, smooth muscle): aortic aneurysm, familial thoracic 6 (OMIM:611788)
- ADA2 (adenosine deaminase 2): Sneddon syndrome (OMIM:182410, 4/4)
- APOLD1 (apolipoprotein L domain containing 1): bleeding disorder, vascular-type (OMIM:620715, 1/4)
- ATRX (ATRX chromatin remodeler): Cushing disease (ORPHA:96253, occasional)
- BRAF (B-Raf proto-oncogene, serine/threonine kinase): Cushing disease (ORPHA:96253, occasional)
- BTNL2 (butyrophilin like 2): Sarcoidosis (ORPHA:797, occasional)
- CBS (cystathionine beta-synthase): Homocystinuria due to cystathionine beta-synthase deficiency (ORPHA:394, occasional)
- CDH23 (cadherin related 23): Cushing disease (ORPHA:96253, occasional)
- GUCY1A1 (guanylate cyclase 1 soluble subunit alpha 1): Moyamoya disease with early-onset achalasia (OMIM:615750, 1/4)
- HLA-DRB1 (major histocompatibility complex, class II, DR beta 1): Sarcoidosis (ORPHA:797, occasional)
- KDM6B (lysine demethylase 6B): neurodevelopmental disorder with coarse facies and mild distal skeletal abnormalities (OMIM:618505, 1/1)
- MYH11 (myosin heavy chain 11): aortic aneurysm, familial thoracic 4 (OMIM:132900, 1/10)
- NOTCH3 (notch receptor 3): autosomal recessive cerebral arteriopathy with subcortical infarcts and leukoencephalopathy 1 (OMIM:621295, 4/21)
- NR3C1 (nuclear receptor subfamily 3 group C member 1): Cushing disease (ORPHA:96253, occasional)
- PDSS1 (decaprenyl diphosphate synthase subunit 1): deafness-encephaloneuropathy-obesity-valvulopathy syndrome (OMIM:614651, 2/2)
- RECQL (RecQ like helicase): RECON progeroid syndrome (OMIM:620370, 1/3)
- STING1 (stimulator of interferon response cGAMP interactor 1): STING-associated vasculopathy with onset in infancy (OMIM:615934, 6/6)
- TP53 (tumor protein p53): Cushing disease (ORPHA:96253, occasional)
- USP48 (ubiquitin specific peptidase 48): Cushing disease (ORPHA:96253, occasional)
- USP8 (ubiquitin specific peptidase 8): Cushing disease (ORPHA:96253, occasional)
